Organism: Saccharomyces cerevisiae
Source: YeastEnrichr library GO Biological Process 2018
Set type: genes annotated to a Gene Ontology biological process

Genes (19):
- ATP17 (F1F0 ATP synthase subunit f)
- ATP16 (F1F0 ATP synthase subunit delta)
- ATP2 (F1F0 ATP synthase subunit beta)
- ATP3 (F1F0 ATP synthase subunit gamma)
- ATP5 (F1F0 ATP synthase subunit 5)
- ATP20 (F1F0 ATP synthase subunit g)
- ATP15 (F1F0 ATP synthase subunit epsilon)
- CYT1 (ubiquinol--cytochrome-c reductase catalytic subunit CYT1)
- ATP14 (F1F0 ATP synthase subunit h)
- ATP7 (F1F0 ATP synthase subunit d)
- ATP8 (F1F0 ATP synthase subunit 8)
- ATP4 (F1F0 ATP synthase subunit 4)
- COX4 (cytochrome c oxidase subunit IV)
- ATP6 (F1F0 ATP synthase subunit a)
- ATP18 (F1F0 ATP synthase subunit i)
- ATP1 (F1F0 ATP synthase subunit alpha)
- ATP19 (F1F0 ATP synthase subunit k)
- OLI1 (F0 ATP synthase subunit c)
- TIM11 (F1F0 ATP synthase subunit e)

Gene list: ATP synthesis coupled proton transport (GO:0015986)
